Organism: Homo sapiens
Source: Harmonizome dataset JASPAR Predicted Transcription Factor Targets
Set type: transcription factor
Association: target gene-transcription factor associations predicted using known transcription factor binding site motifs
Measurement: association by computational motif search

Genes (44):
- ADSS2 (adenylosuccinate synthase 2)
- ALX4 (ALX homeobox 4)
- ANKRD16 (ankyrin repeat domain 16)
- ATP6V0A2 (ATPase H+ transporting V0 subunit a2)
- C16orf54 (chromosome 16 open reading frame 54)
- CCL28 (C-C motif chemokine ligand 28)
- CCSER2 (coiled-coil serine rich protein 2)
- CDK16 (cyclin dependent kinase 16)
- CIMAP1A (ciliary microtubule associated protein 1A)
- DEF6 (DEF6 guanine nucleotide exchange factor)
- DGKQ (diacylglycerol kinase theta)
- DPY30 (dpy-30 histone methyltransferase complex regulatory subunit)
- GAS2L1 (growth arrest specific 2 like 1)
- HAUS3 (HAUS augmin like complex subunit 3)
- HSP90AA1 (heat shock protein 90 alpha family class A member 1)
- IL22RA1 (interleukin 22 receptor subunit alpha 1)
- IL25 (interleukin 25)
- INTS9 (integrator complex subunit 9)
- KCNK13 (potassium two pore domain channel subfamily K member 13)
- MATN4 (matrilin 4)
- MED14 (mediator complex subunit 14)
- MORC1 (MORC family CW-type zinc finger 1)
- MUC5AC (mucin 5AC, oligomeric mucus/gel-forming)
- MYT1 (myelin transcription factor 1)
- NAA38 (N-alpha-acetyltransferase 38, NatC auxiliary subunit)
- OLA1 (Obg like ATPase 1)
- PACSIN2 (protein kinase C and casein kinase substrate in neurons 2)
- PLCXD2 (phosphatidylinositol specific phospholipase C X domain containing 2)
- POC1A (POC1 centriolar protein A)
- PRDM5 (PR/SET domain 5)
- PRSS35 (serine protease 35)
- RBM3 (RNA binding motif protein 3)
- RFX5 (regulatory factor X5)
- RNF149 (ring finger protein 149)
- SLC24A5 (solute carrier family 24 member 5)
- SLC4A11 (solute carrier family 4 member 11)
- SPTLC1 (serine palmitoyltransferase long chain base subunit 1)
- THEM6 (thioesterase superfamily member 6)
- TXN (thioredoxin)
- UBE2N (ubiquitin conjugating enzyme E2 N)
- VAMP7 (vesicle associated membrane protein 7)
- WRAP53 (WD repeat containing antisense to TP53)
- XTBD1 (XRN2 binding domain containing 1)
- ZNF655 (zinc finger protein 655)

Set: RUNX1
runt-related transcription factor 1. Core binding factor (CBF) is a heterodimeric transcription factor that binds to the core element of many enhancers and promoters. The protein encoded by this gene represents the alpha subunit of CBF and is thought to be involved in the development of normal hematopoiesis. Chromosomal translocations involving this gene are well-documented and have been associated with several types of leukemia. Three transcript variants encoding different isoforms have been found for this gene. [provided by RefSeq, Jul 2008] (NCBI Entrez Gene Database, 861)
Link: http://www.ncbi.nlm.nih.gov/gene/861
